# galactosemia 4

Organism: Rattus norvegicus
Source: Alliance of Genome Resources disease annotations
Evidence codes: IEA electronic annotation

A galactosemia characterized by persistent congenital galactosemia due to deficiency of the enzyme galactose mutarotase that has material basis in homozygous or compound heterozygous mutation in the GALM gene on chromosome 2p22.

Associated genes (1):
- Galm (galactose mutarotase): implicated via orthology, IEA based on GALM (Hsa)

Identifier: DOID:0060969
Synonyms: GALAC4; galactosemia IV; galactosemia type 4; galactose mutarotase deficiency; GALM deficiency; GALM-RELATED CONDITION
Parent terms: is a galactosemia
